CKS1BP3 (Homo sapiens): relations recorded in curated interaction databases

CKS1BP3 interacts with APEX1 (BioGRID) [PMID 28986522].